Organism: Xenopus laevis
Source: Gene Ontology annotations
Aspect: biological process
Evidence codes: IDA direct assay

Genes annotated directly (1):
- dhrs3.L (dehydrogenase/reductase (SDR family) member 3 L homeolog): acts upstream of or within, IDA PMID:24045938

GO term: negative regulation of retinoic acid biosynthetic process
Any process that stops, prevents or reduces the frequency, rate or extent of retinoic acid biosynthetic process.
Identifier: GO:1900053
Synonyms: down regulation of retinoic acid anabolic process; down-regulation of retinoic acid anabolic process; downregulation of retinoic acid anabolic process; inhibition of retinoic acid anabolic process; negative regulation of retinoic acid anabolic process
Parent terms: is a negative regulation of hormone metabolic process; is a negative regulation of isoprenoid metabolic process; is a negative regulation of vitamin metabolic process; is a negative regulation of lipid biosynthetic process; is a regulation of retinoic acid biosynthetic process
Regulates: negatively regulates retinoic acid biosynthetic process
